Disease: Polyuria
Species: Homo sapiens
Database: DisGeNET, all sources
UMLS: C0032617
Class: Sign or Symptom

Score 0.3 or more (5):
AVP LEP OXT PRKCA PTGES

Score 0.1 to 0.3 (30):
- AQP2 (aquaporin 2)
- AVPR2 (arginine vasopressin receptor 2)
- SLC12A1 (solute carrier family 12 member 1)
- ATP1A1 (ATPase Na+/K+ transporting subunit alpha 1)
- CASR (calcium sensing receptor)
- CLCNKA (chloride voltage-gated channel Ka)
- CLCNKB (chloride voltage-gated channel Kb)
- CTNS (cystinosin, lysosomal cystine transporter)
- CYP24A1 (cytochrome P450 family 24 subfamily A member 1)
- IL6 (interleukin 6)
- ITPR3 (inositol 1,4,5-trisphosphate receptor type 3)
- KCNJ1 (potassium inwardly rectifying channel subfamily J member 1)
- KCNJ10 (potassium inwardly rectifying channel subfamily J member 10)
- NPHP1 (nephrocystin 1)
- SLC5A2 (solute carrier family 5 member 2)
- SLC12A3 (solute carrier family 12 member 3)
- SLC34A1 (solute carrier family 34 member 1)
- HNF1A (HNF1 homeobox A)
- BSND (barttin CLCNK type accessory subunit beta)
- CLDN10 (claudin 10)
- CLDN16 (claudin 16)
- MAGED2 (MAGE family member D2)
- PTPN22 (protein tyrosine phosphatase non-receptor type 22)
- NPHP3 (nephrocystin 3)
- FAM20A (FAM20A golgi associated secretory pathway pseudokinase)
- SARS2 (seryl-tRNA synthetase 2, mitochondrial)
- PLVAP (plasmalemma vesicle associated protein)
- TMEM67 (transmembrane protein 67)
- CLDN19 (claudin 19)
- NPHP4 (nephrocystin 4)

Score below 0.1, mostly text-mined (38):
- ALB (albumin)
- REN (renin)
- TGFB1 (transforming growth factor beta 1)
- AGT (angiotensinogen)
- AQP1 (aquaporin 1 (Colton blood group))
- AQP3 (aquaporin 3 (Gill blood group))
- AQP5 (aquaporin 5)
- B2M (beta-2-microglobulin)
- CA2 (carbonic anhydrase 2)
- CBS (cystathionine beta-synthase)
- CLCN5 (Cl-/H+ antiporter 5)
- CTH (cystathionine gamma-lyase)
- EDA (ectodysplasin A)
- EDN1 (endothelin 1)
- GRN (granulin precursor)
- HNF4A (hepatocyte nuclear factor 4 alpha)
- HP (haptoglobin)
- LNPEP (leucyl and cystinyl aminopeptidase)
- SERPINE1 (serpin family E member 1)
- PPARA (peroxisome proliferator activated receptor alpha)
- SCT (secretin)
- SLC2A1 (solute carrier family 2 member 1)
- TAFAZZIN (tafazzin, phospholipid-lysophospholipid transacylase)
- HNF1B (HNF1 homeobox B)
- UMOD (uromodulin)
- WFS1 (wolframin ER transmembrane glycoprotein)
- CUL3 (cullin 3)
- APLN (apelin)
- GPR37L1 (G protein-coupled receptor 37 like 1)
- RAPGEF3 (Rap guanine nucleotide exchange factor 3)
- RAPGEF4 (Rap guanine nucleotide exchange factor 4)
- A4GALT (alpha 1,4-galactosyltransferase (P1PK blood group))
- NLRX1 (NLR family member X1)
- SLC4A11 (solute carrier family 4 member 11)
- DOT1L (DOT1 like histone lysine methyltransferase)
- SYVN1 (synoviolin 1)
- NLRP3 (NLR family pyrin domain containing 3)
- LOC102724560 (cystathionine beta-synthase like)
